Organism: Mus musculus
Source: miEAA, miRWalk Pathways mature

microRNAs (10):
- mmu-miR-21a-5p
- mmu-miR-351-5p
- mmu-miR-298-5p
- mmu-miR-146a-5p
- mmu-miR-125b-5p
- mmu-miR-223-3p
- mmu-miR-142a-3p
- mmu-miR-122-5p
- mmu-miR-324-3p
- mmu-mir-483

microRNA set: mmu05332 Graft versus host disease
